Set: Triclosan
Species: Homo sapiens
Database: Harmonizome dataset CTD Gene-Chemical Interactions
Description: An aromatic ether that is phenol which is substituted at C-5 by a chloro group and at C-2 by a 2,4-dichlorophenoxy group. It is widely used as a preservative and antimicrobial agent in personal care products such as soaps, skin creams, toothpaste and deodorants as well as in household items such as plastic chopping boards, sports equipment and shoes. (Chemical Entities of Biological Interest Ontology, CHEBI_164200)
Link: http://ctdbase.org/detail.go?type=chem&acc=D014260
Set type: chemical
Association: gene-chemical associations by manual literature curation
Measurement: association by literature curation

Genes (32):
CYP3A4, RYR1, POU5F1, CBR1, AR, PPARG, AHR, IYD, LHB, MAPK9, CCND1, CGB3, JUN, NANOG, ESR1, HSD17B3, NMRAL1, FSHB, ESR2, PLG, IL1B, SOX2, PTGES, PLAU, FASN,
S100G, TNF, CAT, STAR, NR1I3, NR1I2, RELA
